Organism: Macaca mulatta
Source: Gene Ontology annotations
Aspect: cellular component
Evidence codes: IEA electronic annotation

Genes annotated directly: part of, IEA (5):
- A0A5F7Z6U0
- EEF1B2
- EEF1D
- LOC705310
- PYCR3 (pyrroline-5-carboxylate reductase 3)

GO term: eukaryotic translation elongation factor 1 complex
A multisubunit nucleotide exchange complex that binds GTP and aminoacyl-tRNAs, and catalyzes their codon-dependent placement at the A-site of the ribosome. In humans, the complex is composed of four subunits, alpha, beta, delta and gamma.
Identifier: GO:0005853
Parent terms: is a protein-containing complex; part of cytoplasm
